Gene list: positive regulation of JAK-STAT cascade (GO:0046427)
Species: Drosophila melanogaster
Database: FlyEnrichr library GO Biological Process 2018
Set type: genes annotated to a Gene Ontology biological process

Genes (10):
asrij, BRWD3, Cdk2, Cdk4, Ciz1, Cnot4, CycD, CycE, Imp, Prx4
